Organism: Xenopus tropicalis
Source: Gene Ontology annotations
Aspect: molecular function
Evidence codes: IBA biological aspect of ancestor

Genes annotated directly (2):
- inpp5f (inositol polyphosphate-5-phosphatase F): enables, IBA
- sacm1l: enables, IBA

GO term: phosphatidylinositol-4-phosphate phosphatase activity
Catalysis of the reaction: a 1,2-diacyl-sn-glycero-3-phospho-(1D-myo-inositol 4-phosphate) + H2O = a 1,2-diacyl-sn-glycero-3-phospho-(1D-myo-inositol) + phosphate.
Identifier: GO:0043812
Synonyms: phosphatidylinositol 4-phosphate phosphatase activity
Parent terms: is a phosphatidylinositol phosphate 4-phosphatase activity; is a phosphatidylinositol monophosphate phosphatase activity
